# ABCB5

Organism: Homo sapiens
Source: miEAA, miRTarBase mature

microRNAs (28):
hsa-miR-1-3p, hsa-miR-100-3p, hsa-miR-105-5p, hsa-miR-1304-3p, hsa-miR-1307-3p, hsa-miR-192-3p, hsa-miR-330-3p, hsa-miR-3671, hsa-miR-4284, hsa-miR-4311, hsa-miR-4480, hsa-miR-4638-5p, hsa-miR-4676-5p, hsa-miR-4710, hsa-miR-4772-3p, hsa-miR-5001-3p, hsa-miR-522-5p, hsa-miR-5571-3p, hsa-miR-580-5p, hsa-miR-607, hsa-miR-6741-3p, hsa-miR-6778-3p, hsa-miR-6791-3p, hsa-miR-6829-3p, hsa-miR-6836-3p,
hsa-miR-6890-3p, hsa-miR-7853-5p, hsa-miR-7855-5p
